# ING5 (inhibitor of growth family member 5)

Organism: Homo sapiens
Source: ChIP-Atlas target genes
Method: ChIP-seq peaks within 1 kb of the transcription start site, averaged over public experiments; at most 1,000 genes are listed

Genes ranked by mean peak score (1000):
MTRNR2L8, MTRNR2L2, SLC30A1, CNBP, RGPD2, RGPD1, MRPS30, SRSF2, MFSD11, SMC4, EIF4A3, FAM227B, DTWD1, MT1X, HNRNPU, ATP5F1E, RPS7, HNRNPA0, SERBP1, SLC25A3, BAZ2B, RHOB, MAT2A, PLAG1, MAP3K20,
CHCHD7, SLC39A10, NABP1, CLIC4, ZNF800, SERP1, EIF2A, NFKBIZ, TIPARP, MRPL44, CREB3L2, FNIP1, RSL24D1, SYPL1, MTDH, SLC38A2, NOTCH2NLA, PTP4A1, RNF19A, PPP1R15B, HSPA5, SDCBP, PMAIP1, GSTO1, CDKN1B,
SRSF11, RPLP1, HP1BP3, SMARCA5, MCL1, CD274, TOP1, EBAG9, PSPC1, DDIT4, WNK1, TRIM27, RAB3IP, PIP4P2, BAG2, FH, BRIX1, PDCD6IP, PITRM1, SDHA, CCDC127, NOTCH2, NAA30, ELK3, ASF1A,
TSTD2, NCBP1, MTRR, FASTKD3, HECTD1, STK17A, EIF4G2, ABL1, PLAUR, H4C9, TDRD7, CPSF6, CNOT2, RPL37, SDHAF3, PPM1B, ADNP, SPRY2, USP1, PTPN1, SLC38A1, RPS8, PCBP1, MRS2, HEATR5A,
HINT1, CBLB, CALM1, RPS27A, CLHC1, OXR1, HNRNPUL2, GADD45A, PKM, WEE1, SSR3, SLC9B2, CRTC3, HAPSTR1, XKR9, LACTB2, SYNCRIP, SPCS3, PEBP1, GARS1, ASNS, ARF6, NIPBL, GOLPH3, RPL10A,
PHC2, CKS2, SOD2, ATXN10, UGP2, HNRNPAB, PGAP2, ITPRID2, ETS1, TEX10, NFE2L2, IARS1, GPR180, DDTL, DDT, ABHD17C, PSMD3, LMNB1, UBQLN1, TRPS1, LDHA, RPS20, YTHDF3, BUB3, ACSL3,
THAP5, FZD6, DNAJB9, SEC61A1, RINT1, RICTOR, RAD21, PURB, IFT80, HIF1A, H4C12, MCTP1, CTSC, SLTM, UAP1, IGF2BP3, H2AX, POLR2J3, MYO10, ADARB1, SREBF2, ATP2A2, SPTSSA, POLR2M, NCOA5,
RUSC2, RAP1B, MTA2, ZNF281, NXF1, LRRC58, PRDX1, LSM8, CD164, PTDSS1, MTMR2, MTERF3, PPIB, HSPA1B, ALKBH5, MAML1, ZBED5, WDR74, TNPO1, NOCT, CEBPB, PSMG1, STRIP2, ZFAND5, KCMF1,
FOS, ZNF326, SCD, SARS1, MKI67, BZW2, ANKMY2, ZNF639, YWHAZ, SPATA1, IRF2BP2, GNG5, IREB2, CTNNB1, TRA2B, TASP1, PSIP1, HNRNPA2B1, H2BC18, CTCF, CBX3, RPL21, ZBTB37, SPTAN1, DYRK3,
RCOR1, CD55, ASCC3, ARHGEF28, PBX3, DNAAF11, ENOSF1, CRKL, NFIB, RLIG1, ATP1B3, THOC3, SLC25A36, SLC19A2, CYCS, MINPP1, MAP4K5, CCT5, CACYBP, ATPSCKMT, ATL1, ACTN4, PNP, ORC5, S100A11,
RPS26, PRPF4, FEM1C, CDC26, ATP5F1B, ANKRD46, SNX5, SETX, NUFIP2, NDUFV2, MTF2, MGME1, H4C11, GTPBP10, NMI, HEXIM2, MEAF6, PXT1, KCTD20, ZNF780B, TOR1A, TMEM70, PIK3CA, KBTBD3, IVNS1ABP,
IKZF5, EGLN1, ACADSB, AASDHPPT, PABPC1, MSL2, BORCS5, YWHAG, NANS, HNRNPLL, H4C15, H4C14, AGO2, PPP1R35, EXO1, SRSF10, SND1, H2BC11, H2AC11, DIDO1, AHCTF1, TPP2, TM9SF3, NT5C3A, MKLN1,
INTS6, CNTLN, CLPX, ASB1, YWHAQ, YAP1, UBE2S, STK38L, MAGOHB, H3-3B, GALK2, COPS2, ZNF451, SELENOT, MXD1, HLA-A, ZBED11, NUDT4, CALM2, SEC61B, PHLDA1, EIF4EBP2, DYRK1A, CRLS1, ALG2,
KHDC4, TNFRSF10B, SEC11A, RPS15A, RIPK2, BLOC1S4, PRPF39, ITGB1, CSTB, CREBZF, ZNF638, RAB6A, HEXB, FAM120AOS, FAM120A, EDEM1, CEBPD, B2M, ASH1L, ZNF518A, WRNIP1, VCL, TAF1D, PTBP3, PSMD14,
ZNG1E, BKGD, TBC1D31, SMIM15, MT1E, FAM91A1, EIF4A2, COPB1, WDR27, SNRPG, RIC1, CSNK1G3, C6orf120, ANTXR2, XPA, WASHC4, TXN, TUBB2A, SLC4A7, POLDIP3, FAM185A, CAND1, BRD2, TOB1, RPS6,
WDFY2, PPP1CB, PELI1, OCIAD1, KIAA1958, EIF2S2, HSDL2-AS1, AFTPH, ADAR, PCNX4, OSBPL8, ARGLU1, ZC3H6, RSRP1, RRM2, RAB5IF, OSGIN2, JUN, ITPRIP, HJURP, HDDC2, GADD45GIP1, ZNF195, TRA2A, SPSB1,
SMNDC1, PPP4R3A, HERC4, GPHRB, CREM, CCNA2, SLC39A9, RPS16, RNF141, RBBP6, MTRNR2L9, MAP1LC3B, GTF2B, FBXO4, FBXO31, ERH, CENPB, CDC25B, BZW1, PBLD, HNRNPH3, G0S2, ERCC6L2, LUC7L2, GOLM1,
FRA10AC1, CHD2, ATAD2, AKAP13, HSPE1-MOB4, HSPE1, HSPD1, DUSP6, ASAP2, STX17, IPO7, EIF3E, DMTF1, TIGAR, RPS27L, RC3H2, PIBF1, MAPK14, GTF2A1, FIP1L1, DIS3, ZNF572, ZBTB4, SET, POLR2A,
KANSL2, FOXK1, CCT8, AFF4, UHMK1, NOTCH2NLC, MTPAP, FRMD6, DYNC1I2, C21orf91, BICD1, ZXDC, SDC4, NSMAF, NARS1, MMAA, KDM4A, GALNT2, AGK, TRMT6, RPN1, POLR1F, PAPOLA, NUDT3, MTHFD2,
SLC71A3P, MCM8, HNRNPH1, EIF4A1, CRIM1, ATF3, AEBP2, SLC35E2B, RSL1D1, PTEN, PHF3, PDXDC1, MYL12A, KLLN, EFR3A, EEF1A1, CLSTN1, BCKDHB, ZNF23, USP45, NBN, MT2A, HSPA8, UBXN2B, STEAP2,
SESN2, ASPH, ARRDC3, SRD5A1, RPS29, MIS18BP1, FBXO11, EIF4G1, DLC1, BTBD1, ARL5A, AGBL3, STRAP, SETD2, RPL14, OSER1, NAA16, MTRF1, GID8, COX18, ARL6IP1, YY1, IFT56, SMC3, SELENOI,
SLC71A1, LSM5, JUNB, ETNK1, AVL9, AGPAT5, ADGRF3, VAMP1, PNN, EIF3M, TOB2, SPECC1L, RAD23B, NDUFC2-KCTD14, NDUFC2, NDUFAF6, MTBP, MRPL13, FRAT2, UFL1, SNRNP48, SMURF2, SCCPDH, LMTK2, DNAJA1,
DBR1, CBFB, APTX, ZMYND11, TMX1, TICRR, RAB12, PHIP, CLTA, APLP2, TDP2, RAP2B, PNPT1, PDE12, HMGA2, GOLGB1, FHL2, DNAJC10, ATOX1, ARHGAP11A-SCG5, ARHGAP11A, ACOT13, SRSF7, AFG2B, NUF2,
NAP1L1, HESX1, H3C13, GPN2, GEM, GATM, CNIH1, CDCA4, ASPM, APPL1, ZNF468, TLCD3A, RPL22L1, FAM43A, CD46, TTLL4, TMEM117, SREK1IP1, SKA3, SENP1, RPS4X, RPL15, PFKM, NSD1, NKIRAS1,
MRPL57, GPHRA, DLG1, CWC27, LMNA, LARP4, GINS4, CUL1, RGL1, P4HA1, NEDD4, NCAPG, HSPA1L, HSPA1A, HMGB2, DNM1L, CEP85, ZNG1C, C9orf85, ARPC5, AHI1, ABHD17B, PPA1, PLAA, PEX2,
PDIA4, MRPL39, IFT74, DMXL2, CDKN2C, CCT2, ATP6V1C1, ANXA5, TBC1D19, SIPA1L1, SCAND1, NEK10, MTHFD2L, EXOSC9, AOPEP, RBM26, SYBU, DHCR24, CRYBG3, CMBL, CEP192, ZBTB43, TOMM20, TFRC, SNX25,
CCNL1, TMEM267, STAMBPL1, NIFK, CETN3, BPGM, ZSWIM7, WTAP, WDR43, UBE2J1, UBE2D2, TTC19, TMEM183A, RBCK1, PNRC2, CDK17, UPP1, TATDN1, SKI, PRMT3, PGGT1B, NDUFB9, MBNL1, HSP90B1, FBXL4,
SACK1G, ZNFX1, TIFA, THUMPD2, SUPT16H, SEC31A, RILPL1, RBM12B, PSMD8, PRDX2, NELFA, LOC100421372, HSPA14, EP300, DCP1B, CDNF, BNIP3L, ALS2, TUBA1A, SNX16, RPS3A, SLC71A2, LAMB1, HM13, FUS,
ZNF286A, SRSF6, EXOSC3, ANO6, ZBTB21, RABGEF1, HERPUD1, DYNC1H1, ATR, ZCCHC8, SLC44A1, SLC16A1, RAB14, NCKAP1, IMPA1, HNRNPM, GSN, GLS, AUH, TENT2, PCNA, EMP1, CRLF3, CCND2, BLOC1S5,
TRIB3, REPS1, PURA, PIM1, NFIA, LUC7L3, KTI12, GRPEL1, CHAC2, CENPC, ACTR5, ZBTB26, SFPQ, RTN4, PLEKHF2, MAD2L1, CDKN2B, RIMOC1, BCAP29, AKAP9, ZFAND1, UBLCP1, TMX3, TMEM64, RRBP1,
MOCS3, H1-4, DPM1, CCDC102B, TMSB10, NAB1, MRPL3, LAMC1, JPT1, DDAH1, UHRF2, TXLNA, TP53RK, TMEM260, SOX6, SNX9, RPL27, PSMG2, FAM53C, EPS8, CEP76, CDC25C, C11orf58, AFF1, ZNF706,
ZHX1-C8orf76, ZHX1, VDAC3, TMEM177, TEFM, PDIA3, MYO6, HSPH1, FAM241A, ELP1, ELL2, DNAJC25-GNG10, DNAJC25, CCDC186, ABITRAM, YTHDC1, XPC, SRI, SEC24B, NFATC3, MRPS35, MARK3, LSM3, IFIT5, FBH1,
DMXL1, ARF1, ANKRD16, ADSS2, ZNF84, ZEB1, UBN2, TMEM41A, POLE3, PDHX, LYPLAL1, EIF3A, CREBBP, CD44, CAMK2D, C9orf43, ATF1, APIP, UCHL3, TSEN15, TRIM25, SNTB2, RRS1, PDCD2, PCSK9,
PARG, LRCH3, LANCL1, INTS13, GATAD1, FGFR1OP2, ERLIN2, DPY19L4, DDX19B, COMMD6, BPNT2, AARS1, ZNF654, ZNF407, UGGT1, THAP10, TASOR, STARD4, SMAD5, RAB18, PRDM8, LRRC49, KCTD3, H4C5, EIF3H,
E2F5, DDX3X, CSRNP2, CGGBP1, WASL, TMEM123, SCLT1, RAB11FIP2, GOSR1, GDI2, DPY19L3, CSNK1A1, CCAR1, CASP3, C4orf33, WBP11, SKP1, SDE2, RNF146, PSMC6, POLN, PNO1, PIK3R3, NOTCH2NLB, MET,
IMMP1L, HAUS3, ELP4, DDI2, C12orf60, AZIN1, ADAM22, ZNF124, TUBA1B, TPX2, RPL22, RPAP3, PSMD6, NAPB, ME2, LDHB, LARP1, KIF5B, HNRNPA1, APMAP, UBR3, RPL7, RPL6, RDH10, PTPN11,
PCMTD1, KLF6, HDAC1, H2AC19, H2AC18, GTF3C4, FER, FAN1, DSTYK, DDX31, ZNF546, ZFP30, STX18, STMN1, SQSTM1, SLC35F5, SLC35F2, SCAF11, PPP2CB, NPHP3, HSPA9, FHIP2A, DPP7, CHORDC1, CDR2,
ZFX, TACO1, RPL13, RBBP4, PSPH, PRSS22, PA2G4, MIB1, GMDS, CCT6A, CCNH, CBR4, ATP5IF1, ALDH7A1, ADO, ZKSCAN8, XPO5, UTS2B, UBB, TMEM67, SURF6, RNF7, RCC1, QSOX1, POLH,
NOB1, MED17, H1-2, FDFT1, EXOSC10, CEP295, CCDC50, ZNG1B, C17orf75, B4GALT6, SHQ1, RNF6, RNF19B, LRP6, GTF2A2, DYNLL1, DCUN1D5, CLCN3, UPF1, TXNDC5, TBX3, SECISBP2, QSOX2, PYURF, PUS7,
PRELID3B, PIGY, PICALM, OPN3, NLK, MRTFA, HERC3, ERI1, CHML, CDPF1, CALR, ADIPOR1, YAF2, VRK2, TRIP4, TCP1, FASTKD4, SMCHD1, SLC25A32, RPRD1A, PSMD2, PPP1R2, MRPL18, H2BC9, FTL
